Compound: adinazolam
Species: Homo sapiens
Database: DrugCentral

Targets (14):
- GABRB3 (gamma-aminobutyric acid type A receptor subunit beta3): positive allosteric modulator; mechanism of action; ion channel
- GABRB1 (gamma-aminobutyric acid type A receptor subunit beta1): positive allosteric modulator; mechanism of action; ion channel
- GABRG3 (gamma-aminobutyric acid type A receptor subunit gamma3): positive allosteric modulator; mechanism of action; ion channel
- GABRA4 (gamma-aminobutyric acid type A receptor subunit alpha4): positive allosteric modulator; mechanism of action; ion channel
- GABRA2 (gamma-aminobutyric acid type A receptor subunit alpha2): positive allosteric modulator; mechanism of action; ion channel
- GABRD (gamma-aminobutyric acid type A receptor subunit delta): positive allosteric modulator; mechanism of action; ion channel
- GABRA3 (gamma-aminobutyric acid type A receptor subunit alpha3): positive allosteric modulator; mechanism of action; ion channel
- GABRG2 (gamma-aminobutyric acid type A receptor subunit gamma2): positive allosteric modulator; mechanism of action; ion channel
- TSPO (translocator protein): pIC50 7.1; transporter
- GABRA1 (gamma-aminobutyric acid type A receptor subunit alpha1): positive allosteric modulator; mechanism of action; ion channel
- GABRB2 (gamma-aminobutyric acid type A receptor subunit beta2): positive allosteric modulator; mechanism of action; ion channel
- GABRG1 (gamma-aminobutyric acid type A receptor subunit gamma1): positive allosteric modulator; mechanism of action; ion channel
- GABRA6 (gamma-aminobutyric acid type A receptor subunit alpha6): positive allosteric modulator; mechanism of action; ion channel
- GABRA5 (gamma-aminobutyric acid type A receptor subunit alpha5): positive allosteric modulator; mechanism of action; ion channel
